Gene list: retinoid x receptor binding
Species: Homo sapiens
Database: Harmonizome dataset GO Molecular Function Annotations 2015
Description: Interacting selectively and non-covalently with a retinoid X receptor. (Gene Ontology, GO_0046965)
Link: http://amigo.geneontology.org/amigo/term/GO:0046965
Set type: molecular function

Genes (15):
- HMGA1 (high mobility group AT-hook 1)
- MED25 (mediator complex subunit 25)
- NCOA1 (nuclear receptor coactivator 1)
- NCOA6 (nuclear receptor coactivator 6)
- NCOR1 (nuclear receptor corepressor 1)
- NR0B2 (nuclear receptor subfamily 0 group B member 2)
- NR1H2 (nuclear receptor subfamily 1 group H member 2)
- NR1H4 (nuclear receptor subfamily 1 group H member 4)
- NRIP1 (nuclear receptor interacting protein 1)
- NSD1 (nuclear receptor binding SET domain protein 1)
- PPARG (peroxisome proliferator activated receptor gamma)
- RARB (retinoic acid receptor beta)
- RARG (retinoic acid receptor gamma)
- UIMC1 (ubiquitin interaction motif containing 1)
- VDR (vitamin D receptor)
